Organism: Mus musculus
Source: singleCellBase
Tissue: Brain

Markers, PMID 32650816 (1):
Mbp

Markers, PMID 32650816 (1):
Pdgfra

Markers, PMID 31539496 (4):
Cnp Mbp Mog Plp1

Markers, PMID 29335606 (1):
- Mog (myelin oligodendrocyte glycoprotein)

Markers, PMID 30096314 (2):
- Plp1 (proteolipid protein (myelin) 1)
- Sox10 (SRY (sex determining region Y)-box 10)

Markers, PMID 30283141 (3):
- Gjc2 (gap junction protein, gamma 2)
- Mag (myelin-associated glycoprotein)
- Mog (myelin oligodendrocyte glycoprotein)

Markers, PMID 30283141 (3):
- Cspg4 (chondroitin sulfate proteoglycan 4)
- Pdgfra (platelet derived growth factor receptor, alpha polypeptide)
- Susd5 (sushi domain containing 5)

Markers, PMID 30320766 (3):
- Olig1 (oligodendrocyte transcription factor 1)
- Pdgfra (platelet derived growth factor receptor, alpha polypeptide)
- Olig2 (oligodendrocyte transcription factor 2)

Markers, PMID 30624206 (2):
Coronin1A, Mbp

Markers, PMID 30982771 (2):
Olig1 Olig2

Markers, PMID 31043743 (1):
- Mobp (myelin-associated oligodendrocytic basic protein)

Markers, PMID 31043743 (1):
- Mobp (myelin-associated oligodendrocytic basic protein)

Markers, PMID 31043743 (2):
Olig1, Pdgfra

Markers, PMID 31043743 (2):
- Olig1 (oligodendrocyte transcription factor 1)
- Pdgfra (platelet derived growth factor receptor, alpha polypeptide)

Markers, PMID 30690467 (2):
S100b, Olig1

Markers, PMID 31447324 (2):
Mal, Klk6

Markers, PMID 31474569 (3):
Sox10 Lhfpl3 Olig1

Markers, PMID 31539496 (3):
- Meg3 (maternally expressed 3)
- Ccnd2 (cyclin D2)
- Olig1 (oligodendrocyte transcription factor 1)

Markers, PMID 31551601 (1):
- Pdgfra (platelet derived growth factor receptor, alpha polypeptide)

Markers, PMID 31551601 (1):
Cldn11

Markers, PMID 31695190 (1):
- Mog (myelin oligodendrocyte glycoprotein)

Markers, PMID 31768071 (5):
- Plp1 (proteolipid protein (myelin) 1)
- Mog (myelin oligodendrocyte glycoprotein)
- Fyn (Fyn proto-oncogene, Src family tyrosine kinase)
- Mal (myelin and lymphocyte protein, T cell differentiation protein)
- Mbp (myelin basic protein)

Markers, PMID 31780669 (1):
Olig1

Markers, PMID 31932797 (2):
Cldn11 Mog

Markers, PMID 32109414 (1):
- Mog (myelin oligodendrocyte glycoprotein)

Markers, PMID 32181251 (2):
- Mag (myelin-associated glycoprotein)
- Opalin (oligodendrocytic myelin paranodal and inner loop protein)

Markers, PMID 32221280 (3):
Olig2, Opc, Pdgfralpha

Markers, PMID 32221280 (2):
Cldn11 Cnp

Markers, PMID 30982771 (5):
Ascl1, Btg2, Pdgfra, Hes6, Ppp1r14b

Markers, PMID 32507042 (7):
Agrp, Fgfr1, Fgfr2, Gab1, Pik3r3, Plcb1, Pomc

Markers, PMID 32507042 (1):
- Pik3ca (phosphatidylinositol-4,5-bisphosphate 3-kinase catalytic subunit alpha)

Markers, PMID 32507042 (8):
Akt1, Gab2, Jak2, Map2k2, Pik3r1, Pik3r2, Pomc, Prkar2b

Markers, PMID 32579914 (3):
Cntn1, Cspg4, Pdgfra

Markers, PMID 32615087 (1):
- Olig2 (oligodendrocyte transcription factor 2)

Markers, PMID 32650816 (2):
Olig2 Olig1

Markers, PMID 32702314 (1):
Plp1

Markers, PMID 32783944 (5):
- Enpp6 (ectonucleotide pyrophosphatase/phosphodiesterase 6)
- Mag (myelin-associated glycoprotein)
- Mbp (myelin basic protein)
- Olig1 (oligodendrocyte transcription factor 1)
- Sox10 (SRY (sex determining region Y)-box 10)

Markers, PMID 32783944 (5):
- Mag (myelin-associated glycoprotein)
- Sox10 (SRY (sex determining region Y)-box 10)
- Mog (myelin oligodendrocyte glycoprotein)
- Olig1 (oligodendrocyte transcription factor 1)
- Mbp (myelin basic protein)

Markers, PMID 32783944 (3):
- Olig2 (oligodendrocyte transcription factor 2)
- Pdgfra (platelet derived growth factor receptor, alpha polypeptide)
- Sox10 (SRY (sex determining region Y)-box 10)

Markers, PMID 32973039 (1):
- Akap7 (A kinase anchor protein 7)

Markers, PMID 32999463 (1):
Vcan

Markers, PMID 32999463 (1):
Plp2

Markers, PMID 33057193 (1):
- Mag (myelin-associated glycoprotein)

Markers, PMID 33086039 (4):
- Gjc2 (gap junction protein, gamma 2)
- Mog (myelin oligodendrocyte glycoprotein)
- Mobp (myelin-associated oligodendrocytic basic protein)
- Sox10 (SRY (sex determining region Y)-box 10)

Cell type: Oligodendrocytes, Brain
Subtypes: Oligodendrocyte-like cells; Mature myelinating oligodendrocytes; Oligodendrocyte progenitors; Oligodendrocyte precursors; Oligodendrocytes and microglia; Myelinating oligodendrocytes; Oligodendrocyte; Pri-OPCs; Oligodendrocytes 1; Oligodendrocytes 2; Oligodendrocytes 3; Immature oligodendrocytes; Ma
Papers: DISC:a highly scalable and accurate inference of gene expression and structure for single-cell transcriptomes using semi-supervised deep learning | Rapid Generation of Somatic Mouse Mosaics with Locus-Specific, Stably Integrated Transgenic Elements | Conserved properties of dentate gyrus neurogenesis across postnatal development revealed by single-cell RNA sequencing | Molecular Architecture of the Mouse Nervous System | Single-cell transcriptomics of 20 Mouse organs creates a Tabula Muris
